Term: brain (part 1 of 4)
Species: Rattus norvegicus
Database: TISSUES (Jensen lab), experiments channel; confidence from 1 to 5
Description: 1: The portion of the vertebrate central nervous system that constitutes the organ of thought and neural coordination, includes all the higher nervous centers receiving stimuli from the sense organs and interpreting and correlating them to formulate the motor impulses, is made up of neurons and supporting and nutritive structures, is enclosed within the skull, and is continuous with the spinal cord through the foramen magnum. Also named encephalon. 2: A nervous center in invertebrates comparable in position and function to the vertebrate brain.
Identifier: BTO:0000142
Parent terms: part of central nervous system; part of head
Child terms with annotated genes: brain stem (3199); forebrain (3525); limbic system (3386); brain ventricle (4035)
Aspect: BrendaTissueOBO
Further genes annotated only to more specific terms: 748

Genes annotated directly (28):
- Ahi1 (Abelson helper integration site 1): confidence 2, BodyMap | confidence 1, MIT; BodyMap
- Ak6 (adenylate kinase 6): confidence 0, BodyMap | confidence 1, MIT; BodyMap
- Arxes2 (adipocyte-related X-chromosome expressed sequence 2): confidence 2, BodyMap | confidence 1, MIT | confidence 0, MIT
- AY172581.19: confidence 4, BodyMap
- AY172581.24: confidence 4, BodyMap | confidence 3, MIT
- AY172581.9: confidence 4, BodyMap | confidence 3, MIT
- Ctnna3 (catenin alpha 3): confidence 2, BodyMap | confidence 0, MIT | confidence 1, BodyMap
- Fth1 (ferritin heavy chain 1): confidence 3, MIT
- H4f16 (H4 histone 16): confidence 3, BodyMap | confidence 0, MIT
- Lsm5 (LSM5 homolog, U6 small nuclear RNA and mRNA degradation associated): confidence 0, BodyMap | confidence 1, BodyMap; MIT
- Mgat5 (alpha-1,6-mannosylglycoprotein 6-beta-N-acetylglucosaminyltransferase): confidence 1, BodyMap; MIT | confidence 0, MIT
- Mical2 (microtubule associated monooxygenase, calponin and LIM domain containing 2): confidence 2, BodyMap; MIT | confidence 0, MIT
- mt-Co1 (cytochrome c oxidase I, mitochondrial): confidence 4, BodyMap | confidence 3, MIT
- mt-Nd4l (NADH dehdrogenase 4L, mitochondrial): confidence 2, BodyMap | confidence 3, MIT
- Mtarc2 (mitochondrial amidoxime reducing component 2): confidence 0, MIT | confidence 1, BodyMap; MIT
- Mtrfr (mitochondrial translation release factor in rescue): confidence 3, BodyMap | confidence 0, MIT
- Nhp2 (NHP2 ribonucleoprotein): confidence 1, BodyMap | confidence 0, BodyMap
- Nyap1 (neuronal tyrosine-phosphorylated phosphoinositide-3-kinase adaptor 1): confidence 0, BodyMap; MIT | confidence 1, MIT
- Pcdha4 (protocadherin alpha 4): confidence 1, BodyMap; MIT | confidence 0, MIT
- Prelid1 (PRELI domain containing 1): confidence 2, MIT
- Prrt1 (proline-rich transmembrane protein 1): confidence 0, BodyMap | confidence 2, MIT
- Rora (RAR-related orphan receptor A): confidence 2, BodyMap | confidence 1, MIT; BodyMap | confidence 0, MIT
- Rpl10a (ribosomal protein L10A): confidence 2, MIT
- Rpl23a (ribosomal protein L23A): confidence 2, MIT
- Rps27a (ribosomal protein S27a): confidence 3, BodyMap | confidence 2, MIT; BodyMap | confidence 1, MIT
- Speer4cl5 (spermatogenesis associated glutamate (E)-rich protein 4C like 5): confidence 1, BodyMap | confidence 0, MIT; BodyMap
- Tpi1 (triosephosphate isomerase 1): confidence 0, MIT; BodyMap
- Zfp772 (zinc finger protein 772): confidence 1, BodyMap; MIT | confidence 0, BodyMap; MIT

Genes annotated directly: confidence 1, BodyMap (156):
1700123L14Rik, Actc1, Adgb, Agbl2, Akr1d1, Ankrd53, Arhgef33, Arr3, AY172581.1, AY172581.12, AY172581.16, AY172581.4, B4gat1, Best1, Cabyr, Cd99l2, Cimip2a, Clec2d2l3, Cmtm2a, Coa8, Commd5, Crisp2, Crp, Crtam, Cyp2c12,
Cyp4a8, D3Z942_RAT, D3ZCH5_RAT, D3ZNL9_RAT, D4A3N7_RAT, D4A7L5_RAT, Da2-19, Dcp2, Dear, Dkk4, E9PSU5_RAT, Elovl6, ENSRNOP00000048585, ENSRNOP00000053070, ENSRNOP00000064495, ENSRNOP00000066610, Entpd1, F1MA00_RAT, F7EUP0_RAT, F7F9J5_RAT, F7FKF2_RAT, Faah, Fabp9, Fam151a, Gatd1,
Gcm2, Ghrl, Gins2, Gns, Gsg1, Gsta2, H1f1, H2ac1, H2ac20, H2bc1, H3c1-2, Hiat1-ps1, Hipk4, Hist1h2ah, Hmgb1-2, Hmgn1, Hnrnpab, Hsd3b5, Hspb9, Il12rb2, Klhl34, LOC100361645, LOC100363112, LOC102548541, LOC317588,
LOC498414, LOC498759, LOC499219, LOC499843, LOC500350, LOC500948, LOC501038, LOC684762-5, Lrrc29, Lypd8l1, M0R3M2_RAT, M0R606_RAT, M0R6A8_RAT, M0R7M3_RAT, M0R9G4_RAT, M0R9Y6_RAT, M0R9Y9_RAT, M0RAB1_RAT, M0RAJ0_RAT, M0RCB1_RAT, M0RD73_RAT, M0RDI7_RAT, M0RDJ9_RAT, Masp2, Mb,
Msmp, Muc15, Myl2, Napsa, Ncbp2, Nfs1, Nr1i3, Odf1, Ogn, Pcsk1n, Pdzk1, Pgam2, Pigm, Polr2h, Pp2d1, Prm1, Q6QI52_RAT, Q7TPL0_RAT, Ratnp-3b, Rbm39, rCG_63365, Redic1, Rhd, Rn50_X_0746.3, Rpl35a,
Rpl39l1, Rps19, Rps27a-ps28, Rps6, Rup2, S100a5, Serinc4, Sftpc, Sh2d1a, Slc10a1, Slc24a5, Smokxl2, Spaca5, Spata46, Spata9, Ssx1, Syce2, Sycp3, Tlcd2, Tnp1, Tnp2, Tprkb-2, Triap1, Tspan4, Ubald1,
Vom2r52l1, Wfdc11, Zfp260, Zfp420, Zfp566, Zfp605

Genes annotated directly: confidence 3, BodyMap (11):
- Aadacl2fm3 (AADACL2 family member 3)
- AY172581.10
- AY172581.15
- AY172581.18
- AY172581.2
- AY172581.22
- AY172581.3
- AY172581.7
- LOC102550396
- Rn18s (18S ribosomal RNA)
- Rn5s (5S RNA)

Genes annotated directly: confidence 2, BodyMap (43):
AY172581.11, AY172581.13, AY172581.14, AY172581.17, AY172581.20, AY172581.21, AY172581.23, AY172581.5, AY172581.6, AY172581.8, Bpnt2, Btn2a2, Cbln3, Ccdc152, ENSRNOP00000041966, F7FDC8_RAT, Fat2, Gabra6, H1f4, Hprt1, LOC100911498, LOC103690821-5, LOC103694506, LOC499136, LOC499823,
M0R595_RAT, M0R6H0_RAT, M0R927_RAT, M0RAE2_RAT, M0RAW8_RAT, Miat, Mk1, Ms4a6bl1, Pcp2, Q6QI84_RAT, Q6TXI4_RAT, Q7TP85_RAT, rCG_62717, Rpl38, Rps20-ps12, Slc2a3, Slc3a1, Trim30c

Genes annotated directly: confidence 1, BodyMap; MIT (6142):
1700001E04Rikl, 2510039O18Rikl, 2610008E11Rikl, 4933427D14Rikl, A0A0G2K5H6_RAT, A0A0G2K8M4_RAT, Aaas, Aacs, Aamdc, Aamp, Aar2, Aars2, Aarsd1, Aasdh, Aatf, Abca1, Abca3, Abca5, Abca7, Abca8, Abcb10, Abcb4, Abcb6, Abcb7, Abcb8,
Abcb9, Abcc8, Abcd2, Abcf1, Abcf2, Abcg1, Abcg2, Abcg4, Abhd11, Abhd13, Abhd14a, Abhd14b, Abhd17c, Abhd18, Abhd5, Abhd6, Abitram, Abl2, Ablim3, Abraxas2, Abt1, Abtb1, Abtb3, Acaa1a, Acaa2,
Acad10, Acad11, Acad8, Acad9, Acadl, Acadm, Acads, Acap3, Acat2, Acbd3, Acbd4, Acbd5, Ace, Acer2, Acer3, Ache, Acin1, Ackr3, Aco1, Acot11, Acot13, Acot2, Acox3, Acp2, Acp6,
Acsf2, Acsf3, Acsl1, Acsl5, Acss1, Acta1, Actl6a, Actl6b, Actn2, Actn4, Actr5, Actr6, Actr8, Acvr1, Acvr1b, Acvr2a, Acy1, Acyp1, Adam11, Adam15, Adam19, Adam9, Adamts10, Adamts3, Adamts4,
Adarb2, Adck1, Adck2, Adck5, Adcy3, Adcy8, Adcy9, Adcyap1, Adgra3, Adgrf5, Adgrg1, Adgrl2, Adgrl4, Adh4, Adhfe1, Adi1, Adissp, Adprh, Adprm, Adprs, Adra1d, Adra2c, Adsl, Aebp1, Aebp2,
Aen, Afap1l2, Aff3, Afg2a, Afg3l1, Afg3l2, Aga, Agbl4, Agfg2, Aggf1, Agk, Agl, Ago2, Agrn, Agtrap, Ahctf1, Ahcy, Ahdc1, Aif1, Aif1l, Aifm1, Aifm3, Aimp1, Aimp2, Aip,
Ajap1, Ajm1, Ak2, Akap1, Akap10, Akap12, Akap13, Akap17a, Akap17b, Akap19, Akap5, Akap7, Akap8, Akap8l, Akr1c8, Akr1e2, Akr7a2, Akr7a3, Akt1s1, Akt2, Alad, Alas2, Aldh16a1, Aldh1a1, Aldh1b1,
Aldh1l1, Aldh2, Aldh3b1, Aldh7a1, Aldh9a1, Alg1, Alg10, Alg12, Alg13, Alg14, Alg3, Alg9, Alkbh1, Alkbh3, Alkbh5, Alkbh7, Alkbh8, Alms1, Aloxe3, Alyref, Amacr, Ambra1, Amdhd2, Amer3, Ammecr1l,
Amn1, Amot, Amotl1, Amotl2, Ampd2, Ampd3, Amph, Amt, Amz1, Anapc1, Anapc10, Anapc11, Anapc13, Anapc16, Anapc7, Angel2, Ankfy1, Ankhd1, Ankib1, Ankrd11, Ankrd12, Ankrd13a, Ankrd13b, Ankrd13d, Ankrd26,
Ankrd29, Ankrd29-2, Ankrd33b, Ankrd34a, Ankrd34b, Ankrd34c, Ankrd42, Ankrd44, Ankrd49, Ankrd50, Ankrd52, Ankrd55, Ankrd6, Ankrd63, Ankrd9, Anks1a, Anks3, Ankzf1, Anln, Ano10, Ano4, Ano6, Anp32a, Anp32b, Antkmt,
Antxr1, Anxa11, Anxa2, Anxa3, Anxa4, Anxa7, Aopep, Ap1ar, Ap1m1, Ap3b1, Ap3m1, Ap4b1, Ap4e1, Ap4m1, Ap4s1, Ap5m1, Apaf1, Apba1, Apbb2, Apbb3, Apc2, Apcdd1, Apeh, Apex2, Aph1a,
Apip, Apln, Apmap, Apoc1, Appl2, Aprt, Aptx, Aqp11, Aqr, Arap1, Arc, Arf2, Arfgap3, Arfgef1, Arfgef2, Arfip1, Arfrp1, Arhgap1, Arhgap10, Arhgap12, Arhgap17, Arhgap18, Arhgap20, Arhgap23, Arhgap25,
Arhgap26, Arhgap29, Arhgap31, Arhgap33, Arhgap39, Arhgap6, Arhgdib, Arhgef1, Arhgef10, Arhgef10l, Arhgef11, Arhgef18, Arhgef25, Arhgef26, Arhgef28, Arhgef3, Arhgef6, Arhgef7, Arid1a, Arid1b, Arid2, Arid4a, Arih2, Ark2n, Arl10,
Arl13b, Arl15, Arl16, Arl2, Arl4d, Arl5b, Arl6, Arl6ip4, Armc10, Armc5, Armc6, Armc8, Armc9, Armcx4, Armcx5, Armcx6, Armh3, Arnt, Arpc1b, Arpin, Arrb2, Arrdc1, Arsa, Arsk, Arsl,
Arvcf, As3mt, Asah2, Asb1, Asb13, Asb3, Asb6, Asb7, Ascc2, Ascc3, Asf1a, Ash2l, Asic4, Asl, Asmtl, Asns, Asnsd1, Aspa, Asph, Asphd1, Aspscr1, Ass1, Asxl2, Atad3a, Ate1,
Atf5, Atf6, Atf6b, Atg101, Atg13, Atg14, Atg16l1, Atg2b, Atg3, Atg4b, Atg4d, Atg5, Atg7, Atg9a, Atic, Atl3, Atmin-ps2, Atosb, Atp11a, Atp13a1, Atp13a2, Atp13a3, Atp2b4, Atp6ap1l, Atp6v0e1,
Atp8a2, Atp9b, Atpaf1, Atpaf2, Atpsckmt, Atraid, Atxn1, Atxn1l, Atxn2, Atxn2l, Atxn3, Atxn7, Atxn7l1, Aup1, Aurkc, Aven, Avpi1, Axl, Azi2, B3galnt1, B3galnt2, B3galt1, B3galt2, B3galt5, B3galt6,
B3gat1, B3gat2, B3gnt2, B4galnt1, B4galt2, B4galt3, B4galt4, B4galt5, B4galt6, B4galt7, B9d2, Baalc, Babam1, Babam2, Bacc1, Bad, Bag2, Bag4, Bahd1, Baiap3, Banp, Bax, Bbip1, Bbln, Bbs1,
Bbs10, Bbs2, Bbs5, Bbs7, Bbs9, Bbx, Bcam, Bcap29, Bcar1, Bcar3, Bcat2, Bccip, Bckdha, Bckdhb, Bckdk, Bcl10, Bcl11a, Bcl11b, Bcl2l1, Bcl2l13, Bcl6, Bcl7b, Bcl7c, Bcr, Bcs1l,
Bdh1, Bdnf, Bdp1, Begain, Bend5, Bet1, Bet1l, Bfar, Bhlhe22, Bhlhe40, Bhlhe41, Bicd2, Bicral, Bin3, Birc2, Bivm, Bkgd, Blcap, Bles03, Bloc1s3, Bloc1s5, Bloc1s6, Bltp3a, Bltp3b, Blvra,
Blvrb, Blzf1, Bmal1, Bmp1, Bmp2k, Bmp3, Bmp6, Bmper, Bmpr1b, Bms1, Bmyc, Bnip1, Boc, Bod1, Bod1l1, Bok, Bola1, Bola3, Bop1, Borcs5, Borcs6, Bphl, Bptf, Braf, Brap,
Brat1, Brcc3, Brd1, Brd10, Brd3, Brd4, Brd7, Brd8, Brd9, Brf1, Brf2, Bri3, Brinp2, Brinp3, Brix1, Brpf1, Brwd1, Bsn, Bspry, Btaf1, Btbd17, Btbd2, Btbd6, Btbd7, Btbd9,
Btd, Btf3l4, Btg2, Btg3, Btrc, Bub3, Bud13, Bud23, Bysl, Bzw2, C10h17orf58, C10h1orf35, C11h22orf39, C11h3orf38, C11h3orf70, C13h1orf115, C13h1orf21, C13h1orf53, C15h14orf119, C16h19orf44, C17h7orf25, C18h18orf54, C18h5orf63, C19h1orf198, C1d,
C1galt1, C1h10orf88, C1h11orf24, C1h11orf98, C1h19orf12, C1h19orf48, C1h6orf120, C1h9orf40, C1h9orf85, C1qb, C1qbp, C1qc, C1ql1, C1ql2, C1qtnf5, C1r, C2cd2, C2cd2l, C2cd3, C2cd4c, C2cd5, C2h1orf52, C2h5orf22, C3, C3h9orf78,
C4h2orf42, C5h1orf159, C5h1orf174, C5h1orf50, C5h8orf34, C7h19orf25, C7h8orf33, C7h8orf76, C7h8orf82, C8h15orf61, C8h3orf18, C9h2orf69, C9orf72, Ca12, Ca14, Ca4, Ca6, Ca7, Caap1, Cab39l, Cabcoco1, Cabin1, Cables1, Cacfd1, Cachd1,
Cacna1b, Cacna1c, Cacna1d, Cacna1h, Cacna2d2, Cacnb1, Cacnb2, Cacng2, Cacng3, Cacng4, Cacng5, Cactin, Cald1, Calr3, Camk1, Camk1d, Camk1g, Camk2n2, Camkmt, Camlg, Camsap1, Camta1, Cant1, Capg, Capn1,
Capn10, Capn15, Capn5, Caprin2, Capza1, Carf, Carhsp1, Carm1, Carmil1, Carmil3, Carnmt1, Carns1, Cars1, Cars2, Cartpt, Casc3, Caskin1, Caskin2, Casp2, Casp3, Casp8ap2, Casp9, Cast, Castor2, Cat,
Cavin1, Cavin2, Cavin3, Cbfa2t2, Cbfb, Cbl, Cblb, Cbll1, Cbln2, Cbln4, Cbr4, Cbs, Cbx4, Cbx7, Cbx8, Cc2d1a, Cc2d1b, Ccar1, Ccar2, Ccdc106, Ccdc112, Ccdc117, Ccdc12, Ccdc124, Ccdc126,
Ccdc134, Ccdc136, Ccdc137, Ccdc141, Ccdc149, Ccdc157, Ccdc167, Ccdc174, Ccdc181, Ccdc184, Ccdc22, Ccdc25, Ccdc28b, Ccdc30, Ccdc39, Ccdc43, Ccdc51, Ccdc57, Ccdc59, Ccdc6, Ccdc62, Ccdc66, Ccdc71, Ccdc71l, Ccdc80,
Ccdc82, Ccdc85a, Ccdc86, Ccdc88c, Ccdc9, Ccdc90b, Ccdc91, Ccdc92, Ccdc93, Ccdc97, Ccdc9b, Cckbr, Ccl27, Ccn2, Ccnc, Ccnd1, Ccnd3, Ccndbp1, Ccne1, Ccnk, Ccnl1, Ccnq, Ccnt2, Ccnyl1, Ccs,
Ccsap, Ccz1, Cd24, Cd2ap, Cd302, Cd320, Cd34, Cd38, Cd48, Cd74, Cd82, Cd83, Cd99, Cd99l4, Cdan1, Cdc16, Cdc23, Cdc25b, Cdc26, Cdc40, Cdc42bpb, Cdc42ep1, Cdc42ep2, Cdc42ep3, Cdc42ep4,
Cdc42ep5, Cdc73, Cdh10, Cdh11, Cdh12, Cdh13, Cdh2, Cdh20, Cdh22, Cdh5, Cdh6, Cdh7, Cdh9, Cdhr2, Cdk10, Cdk11b, Cdk12, Cdk19, Cdk20, Cdk2ap2, Cdk5rap1, Cdk5rap2, Cdk5rap3, Cdk7, Cdk9,
Cdkal1, Cdkl1, Cdkl2, Cdkl4, Cdkn1b, Cdkn2aip, Cdon, Cdpf1, Cdr2, Cdr2l, Cdv3, Cdyl2, Cebpg, Cebpz, Cebpzos, Celf3, Celf5, Celsr2, Cemip, Cemip2, Cenatac, Cenpc, Cenpv, Cep104, Cep120,
Cep131, Cep15, Cep164, Cep170, Cep170b, Cep192, Cep250, Cep350, Cep44, Cep57, Cep57l1, Cep63, Cep68, Cep70, Cep76, Cep78, Cep83, Cep85, Cep85l, Cep89, Cep95, Cep97, Cers2, Cers4, Cers6,
Cert1, Cfap20, Cfap20dc, Cfap298, Cfap410, Cfap69, Cfap70, Cfap90, Cfap97, Cfh, Cflar, Cfp, Cggbp1, Cgref1, Cgrrf1, Chac2, Champ1, Chchd2l2, Chchd4, Chchd5, Chchd7, Chd1, Chd2, Chd5, Chd6,
Chd7, Chd8, Chek1, Chfr, Chic1, Chic2, Chka, Chkb, Chlsn, Chm, Chmp1b2, Chmp4b, Chmp4bl1, Chmp6, Chpf, Chpf2, Chrac1, Chrd, Chrm1, Chrm2, Chrm3, Chrna4, Chrna7, Chrnb2, Chst10,
Chst11, Chst15, Chsy1, Chtf8, Chuk, Churc1, Ciao1, Ciao2a, Ciao2b, Ciao3, Ciapin1, Ciart, Cib1, Cilk1, Cinp, Cipc, Cirsr, Cisd3, Cit, Ciz1, Ckap4, Clasrp, Clcc1, Clcn6, Clcn7,
Cldn10, Cldn12, Clec11a, Clic1, Clint1, Clip4, Clk2, Clk3, Clmb, Clmn, Cln3, Cln6, Cln8, Clp1, Clpp, Clptm1l, Clstn2, Cluh, Clvs1, Clvs2, Clybl, Cmbl, Cmc1, Cmc2, Cmpk2,
Cmss1, Cmtm4, Cmtm6, Cmtr2, Cnih3, Cnih4, Cnksr3, Cnn2, Cnnm1, Cnnm2, Cnnm3, Cnnm4, Cnot11, Cnot12, Cnot4, Cnot6l, Cnot9, Cnppd1, Cnpy3, Cnpy4, Cnst, Cntf, Cntfr, Cntn2, Cntn3,
Cntn4, Cntn5, Cntn6, Cntnap4, Coa4, Coasy, Cobl, Coch, Cog1, Cog2, Cog3, Cog6, Cog8, Coil, Col11a2, Col16a1, Col18a1, Col1a1, Col25a1, Col3a1, Col4a1, Col4a2, Col4a5, Col5a2, Col5a3,
Col6a1, Col6a2, Col9a2, Col9a3, Colec12, Colgalt1, Colgalt2, Commd2, Commd7, Comt, Comtd1, Cop1, Coprs, Cops7b, Copz1, Coq10a, Coq10b, Coq2, Coq4, Coq5, Coq6, Coq7, Coq8a, Coq8b, Coq9,
Coro1c, Coro2a, Coro2b, Coro6, Coro7, Coro7-2, Cotl1, Cox10, Cox16, Cox18, Cox19, Cp, Cpeb1, Cpeb2, Cpeb3, Cplane1, Cpm, Cpne2, Cpne3, Cpne4, Cpne5, Cpne7, Cpne8, Cpne9, Cpox,
Cpq, Cpsf1, Cpsf2, Cpsf4, Cpsf7, Cpt1a, Cpt1c, Cpt2, Cptp, Cr1l, Cracd, Cracdl, Cramp1, Crcp, Creb1, Crebbp, Crebl2, Crebzf, Creg1, Creg2, Creld1, Creld2, Crem, Crhbp, Crhr1,
Crim1, Crip1, Crlf1, Crlf3, Crls1, Crnkl1, Crot, Crppa, Crtac1, Crtc1, Cry1, Cry2, Cryga-2, Cryl1, Cryz, Cryzl1, Csad, Csdc2, Cse1l, Csf1, Csf1r, Csgalnact1, Csk, Csmd1, Csmd2,
Csnk1d, Csnk1e, Csnk1g1, Csnk2a2, Cspg4, Cspp1, Csrnp2, Csrnp3, Csrp2, Cst6, Cstf1, Cstf2, Cstf2t, Cstf3, Ctbp2, Ctbs, Ctc1, Ctcf, Ctdnep1, Ctdsp1, Ctdspl2, Ctif, Ctnnal1, Ctnnbip1, Ctnnbl1,
Ctns, Ctps2, Ctr9, Ctsh, Ctsk, Ctsz, Cttnbp2nl, Ctxn2, Ctxn3, Cuedc1, Cuedc2, Cul2, Cul4b, Cul7, Cul9, Cuta, Cutc, Cux1, Cux2, Cwc15, Cwc22, Cwc25, Cwc27, Cwf19l1, Cwf19l2,
Cx3cr1, Cxcl12, Cxcl14, Cxhxorf38, Cxxc1, Cxxc4, Cxxc5, Cyb561, Cyb561d2, Cyb5b, Cyb5d1, Cyb5d2, Cyb5r1, Cyb5r3, Cyba, Cybc1, Cygb, Cyld, Cyp20a1, Cyp26b1, Cyp2d4, Cyp2j10, Cyp2u1, Cyp4x1, Cyp7b1,
Cyren, Cyth1, Cyth3, Cyyr1, Czib, D2hgdh, D3ZC89_RAT, D3ZDM8_RAT, D3ZE74_RAT, D3ZMI1_RAT, D3ZQ01_RAT, D3ZQW0_RAT, D3ZU48_RAT, D3ZU53_RAT, D3ZVX5_RAT, D3ZW44_RAT, D3ZWF4_RAT, D3ZX99_RAT, D430019H16Rik, D4A7B1_RAT, D4ACK9_RAT, D4ADN7_RAT, D4AEJ1_RAT, Daam1, Dab1,
Dab2, Dact2, Dagla, Daglb, Dalrd3, Dap, Dap3, Dapk1, Dapk3, Dars2, Daxx, Dazap1, Dbndd1, Dbnl, Dbr1, Dbt, Dcaf1, Dcaf10, Dcaf12, Dcaf12l1, Dcaf15, Dcaf4, Dcaf5, Dcaf7, Dcakd,
Dcc, Dck, Dclk2, Dclk3, Dclre1a, Dclre1b, Dcn, Dcp1a, Dcp1b, Dcph1, Dcps, Dctpp1, Dcun1d1, Dcun1d4, Dcx, Dcxr, Dda1, Ddah1, Ddah2, Ddhd1, Ddi2, Ddit3, Ddo, Ddx10, Ddx18,
Ddx19a, Ddx20, Ddx21, Ddx25, Ddx27, Ddx28, Ddx39a, Ddx41, Ddx47, Ddx49, Ddx51, Ddx52, Ddx54, Ddx55, Ddx56, Ddx59, Deaf1, Decr1, Dedd, Dedd2, Def8, Dele1, Dennd1a, Dennd2a, Dennd2b,
Dennd4a, Dennd4b, Dennd4c, Dennd6a, Dennd6b, Depdc5, Deptor, Dera, Derl1, Desi1, Desi2, Dexi, Dffa, Dgat1, Dgat2, Dgcr6, Dgcr8, Dgka, Dgkq, Dguok, Dhcr7, Dhdds, Dhdh, Dhps, Dhrs1,
Dhrs13, Dhrs3, Dhrs4, Dhrs7b, Dhrsx, Dhtkd1, Dhx16, Dhx29, Dhx32, Dhx33, Dhx35, Dhx38, Dhx40, Dhx8, Dhx9, Diablo, Diaph1, Dicer1, Dido1, Dimt1, Dio2, Dip2a, Dipk1a, Dipk1b, Diras1,
Dis3, Dis3l, Dis3l2, Disp3, Dlc1, Dlg5, Dlgap2, Dlgap3, Dlgap4, Dlx1, Dmac1, Dmac2, Dmac2l, Dmap1, Dmd, Dmpk, Dmrtc1b, Dmwd, Dnaaf2, Dnai4, Dnajb1, Dnajb12, Dnajb4, Dnajb5, Dnajc1,
Dnajc13, Dnajc14, Dnajc16, Dnajc17, Dnajc19, Dnajc2, Dnajc21, Dnajc24, Dnajc28, Dnajc30, Dnajc4, Dnajc9, Dnal4, Dnase2, Dnlz, Dnm2, Dnmt1, Dnmt3a, Dnttip1, Dnttip2, Doc2a, Dock1, Dock5, Dock7, Dohh,
Dok4, Dok5, Dolk, Dolpp1, Donson, Dpagt1, Dpf1, Dpf2, Dpf3, Dph1, Dph2, Dph3, Dph5, Dph6, Dph7, Dpm1, Dpm2, Dpp3, Dpp9, Dpy19l3, Dpy19l4, Dpy30, Dpyd, Dpysl3, Dpysl4,
Dram2, Drc1, Drc3, Drd1, Drosha, Drp2, Dscam, Dscaml1, Dsel, Dtd2, Dtna, Dtnb, Dtnbp1, Dtx1, Dtx4, Dtymk, Dus1l, Dus2, Dus3l, Dusp1, Dusp10, Dusp12, Dusp14, Dusp15, Dusp16,
Dusp18, Dusp19, Dusp26, Dusp4, Dusp6, Dusp7, Dusp8, Dut, Dvl1, Dvl2, Dvl3, Dym, Dync2i1, Dync2i2, Dync2li1, Dynlt1, Dynlt2b, Dyrk1b, Dyrk2, Dyrk3, Dzip1l, E2f1, E2f3, E2f4, E2f5,
E2f6, E4f1, Eaf1, Ebag9, Ebf1, Ebpl, Ecd, Ece1, Ece2, Echdc1, Eci1, Eci2, Ecsit, Edc3, Edc4, Edem2, Edem3, Edrf1, Eed, Eef1akmt1, Eef1akmt2, Eef1e1, Eef2k, Eefsec, Eeig1,
Eeig2, Eepd1, Efcab14, Efemp1, Efemp2, Efhd1, Efl1, Efnb1, Efnb2, Efnb3, Eftud2, Egfl7, Egln1, Egln3, Egr1, Egr3, Ehd1, Ehd2, Ehd3, Ehd4, Ehmt1, Ehmt2, Eid2, Eif1a, Eif1ad,
Eif2a, Eif2ak2, Eif2ak3, Eif2ak4, Eif2b1, Eif2b2, Eif2b3, Eif2b4, Eif2b5, Eif2d, Eif4e2, Eif4e3, Eif4enif1, Eif4g1, Eif4g3, Eif5b, Eipr1, Elac1, Elac2, Elapor2, Elf2, Elfn2, Elk1, Elk4, Ell,
Ell2, Elmo2, Elmod3, Eloa, Eloc, Elof1, Elovl1, Elovl2, Elovl7, Elp4-ps1, Elp5, Elp6, Emc1, Emc10, Emc6, Emc8, Emcn, Eme2, Emg1, Emid1, Eml3, Eml4, Emsy, Enah, Endog,
Endov, Eng, Engase, Enkur, Eno3, Enoph1, Enox1, Enpp4, Enpp6, Entpd3, Entpd5, Entpd6, Entr1, Entrep2, Eogt, Eola1, Ep300, Ep400, Epas1, Epb41, Epb41l2, Epb41l4a, Epb41l5, Epc1, Epc2,
Epha10, Epha5, Epha6, Epha7, Ephb1, Ephb2, Ephb6, Ephx1, Ephx2, Ephx4, Epm2a, Eps15l1, Eps8, Eral1, Erap1, Erbb3, Erc1, Ercc1, Ercc2, Ercc3, Ercc5, Ercc6, Ercc6l2, Ercc8, Erf,
Erg28, Ergic1, Eri1, Erich1, Erich3, Erlin1, Erlin2, Ermard, Ermp1, Ero1a, Ero1b, Erp44, Esam, Esco1, Esf1, Esrra, Esrrg, Ess2, Etfdh, Etfrf1, Ethe1, Etl4, Etnppl, Ets1, Ets2,
Etv3, Etv5, Evi5l, Exd2, Exoc6, Exoc8, Exog, Exosc1, Exosc10, Exosc2, Exosc4, Exosc5, Exosc6, Exosc9, Exph5, Ext1, Ext2, Extl1, Extl3, Eya1, Eya3, Ezh1, Ezr, F1LT30_RAT, F1LUD1_RAT,
F1LXM2_RAT, F1M8T5_RAT, F2r, F3, F8a1, Fa2h, Faap20, Fabp1, Fads3, Fads6, Faf2, Fah, Fahd1, Fahd2a, Fam107b, Fam110b, Fam117b, Fam124a, Fam133b, Fam135a, Fam135b, Fam13a, Fam13c, Fam149a, Fam149b1,
Fam151b, Fam161b, Fam163a, Fam163b, Fam171a1, Fam171a2, Fam174a, Fam174b, Fam174c, Fam177a1, Fam181b, Fam184a, Fam185a, Fam193a, Fam193b, Fam204a, Fam20b, Fam20c, Fam219a, Fam220a, Fam229b, Fam241b, Fam53c, Fam76a, Fam76b,
Fam89b, Fam98a, Fam98c, Fance, Far2, Farp1, Farp2, Fars2, Farsa, Farsb, Fastk, Fastkd1, Fastkd2, Fastkd3, Faxc, Fbf1, Fbll1, Fbln1, Fbln2, Fbrsl1, Fbxl15, Fbxl17, Fbxl19, Fbxl2, Fbxl20,
Fbxl4, Fbxo10, Fbxo16, Fbxo25, Fbxo28, Fbxo30, Fbxo31, Fbxo32, Fbxo33, Fbxo34, Fbxo38, Fbxo41, Fbxo42, Fbxo46, Fbxo6, Fbxo7, Fbxo8, Fbxw4, Fbxw5, Fbxw8, Fbxw9, Fcer1g, Fcgrt, Fcho1, Fcho2,
Fchsd2, Fdx1, Fdx2, Fech, Fem1a, Fem1c, Fen1, Fer, Fez2, Fgf1, Fgf11, Fgf2, Fgf9, Fgfbp3, Fgfr1, Fgfr3, Fggy, Fhip1b, Fhip2a, Fhip2b, Fhl2, Fhod3, Fibp, Fig4, Filip1,
Fitm2, Fiz1, Fjx1, Fkbp14, Fkbp15, Fkbp1b, Fkbp5, Fkbp9, Fkbpl, Fkrp, Fktn, Flad1, Flcn, Flii, Flnb, Flot1, Flot2, Flrt1, Flrt2, Flrt3, Flt1, Flvcr1, Fmc1, Fmnl1, Fmo1,
Fn1, Fn3krp, Fnbp1, Fnbp4, Fndc3a, Fndc3b, Fnip2, Fntb, Focad, Folh1, Fos, Foxg1, Foxj2, Foxk2, Foxn3, Foxo1, Foxo3, Foxo4, Foxp1, Foxred2, Fpgt, Fra10ac1, Frg1, Frmd4a, Frmd4b,
Frmd5, Frmd6, Frmd8, Frs2, Frs3, Fryl, Frzb, Fsaf1, Fsd1, Fstl1, Fstl4, Ftsj1, Ftsj3, Fubp3, Fuca1, Fuca2, Fundc1, Fundc2, Furin, Fxn, Fxyd1, Fyco1, Fyn, Fzd1, Fzd2,
Fzr1, G0s2, G2, G3bp1, G4, G6pc3, Gab1, Gab2, Gabrg3, Gadd45a, Gadd45b, Gadd45g, Gal3st3, Gale, Galk1, Galk2, Galm, Galnt10, Galnt14, Galnt17, Galnt18, Galnt2, Galnt6, Galnt7, Galnt9,
Galntl6, Galt, Gamt, Gan, Ganc, Gapvd1, Garin5a, Garre1, Gart, Gas2, Gas2l1, Gatad2a, Gatad2b, Gatb, Gatc, Gba2, Gbe1, Gbf1, Gca, Gcc1, Gchfr, Gclc, Gclm, Gcn1, Gdap1l1,
Gdap2, Gdf1, Gdf11, Gdpd5, Gemin2, Gemin5, Gemin6, Gemin8, Get3, Get4, Gfer, Gfm1, Gfm2, Gfod2, Gfpt1, Gfra1, Gfra2, Gfus, Gga1, Gga2, Gga3, Ggact, Ggct, Ggcx, Ggh,
Ggps1, Ghdc, Ghr, Gid4, Gid8, Gigyf1, Gin1, Ginm1, Gipc1, Git2, Gjb1, Gjb2, Gjb6, Gjc2, Gjd2, Gk, Gkap1, Gla, Glb1, Glb1l, Glcci1, Glce, Gldc, Gle1, Gli3,
Glmn, Glra1, Glra2, Glrx, Glrx5, Gls2, Glt1d1, Glt8d1, Gltp, Gmcl1, Gmds, Gmeb1, Gmeb2, Gmppa, Gmppb, Gmpr2, Gna11, Gna13, Gnai3, Gnas, Gnaz, Gnb4, Gne, Gng12, Gng4,
Gng5, Gng7, Gnl1, Gnl2, Gnl3, Gnpat, Gnpda1, Gnpda2, Gnpnat1, Gnptab, Golga1, Golga2, Golga3, Golga4, Golga5, Golga7b, Golgb1, Golim4, Golm1, Golph3l, Gon4l, Gon7, Gopc, Gorab, Gorasp1,
Gosr1, Gpaa1, Gpalpp1, Gpank1, Gpat4, Gpatch1, Gpatch11, Gpatch2, Gpatch2l, Gpatch4, Gpatch8, Gpbp1l1, Gpc1, Gpc4, Gpd1l, Gpd2, Gphra, Gpkow, Gpld1, Gpn1, Gpn2, Gpn3, Gpr107, Gpr108, Gpr137,
Gpr137b, Gpr137c, Gpr146, Gpr153, Gpr155, Gpr161, Gpr165, Gpr17, Gpr176, Gpr180, Gpr19, Gpr26, Gpr27, Gpr34, Gpr61, Gpr62, Gpr63, Gpr75, Gpr85, Gpr88, Gprasp3, Gps2, Gpsm1, Gpsm2, Gpt,
Gpx8, Gramd1a, Gramd2b, Gramd4, Grb10, Grem2, Grhpr, Grid2, Grik1, Grik3, Grik4, Grik5, Grin2c, Grin3a, Grip1, Grip2, Gripap1, Grk5, Grk6, Grm1, Grm2, Grm8, Grn, Grp, Grpel2,
Grwd1, Gsdme, Gse1, Gskip, Gspt2, Gsr, Gss, Gsta4, Gsta6, Gstk1, Gstm4, Gstt3, Gstz1, Gtf2a1, Gtf2b, Gtf2e1, Gtf2e2, Gtf2f2, Gtf2h1, Gtf2h2, Gtf2h3, Gtf2h4, Gtf2h5, Gtf3a, Gtf3c3,
Gtf3c5, Gtf3c6, Gtpbp1, Gtpbp10, Gtpbp2, Gtpbp4, Gtpbp8, Gucd1, Gucy1a1, Guf1, Gyg1, Gys1, Gzf1, H2ax, Hacd2, Hacl2, Hadh, Haghl, Hapln1, Hapln2, Hapln4, Hars2, Hat1, Haus3, Haus8l2,
Hax1, Hbp1, Hccs, Hcn2, Hdac1, Hdac10, Hdac4, Hdac8, Hdac9, Hddc2, Hddc3, Hdgfl2, Hdhd2, Hdhd3, Hdhd5, Hdip1, Heatr3, Heatr5b, Hebp1, Hectd3, Hectd4, Hecw2, Heg1, Helb, Helz,
Hemk1, Hepacam, Herpud1, Herpud2, Hes1, Hes5, Hes6, Hexa, Hexd, Hexim1, Hexim2, Hey1, Hey2, Hgh1, Hgs, Hhatl, Hhip, Hibch, Hif1an, Higd2a, Hikeshi, Hinfp, Hint3, Hip1, Hip1r,
Hipk2, Hirip3, Hist1h2bc, Hist3h2ba, Hivep1, Hivep2, Hlcs, Hlf, Hltf, Hm13, Hmbox1, Hmbs, Hmg20a, Hmg20b, Hmga1, Hmgb2, Hmgcl, Hmgcll1, Hmgcr, Hmgcs2, Hmgxb3, Hmgxb4, Hnmt, Hnrnpa0, Hnrnpc,
Hnrnpd, Hnrnpll, Hnrnpr, Hnrnpul2, Homer3, Hook1, Hopx, Hps3, Hps4, Hps6, Hr, Hs1bp3, Hs2st1, Hs3st1, Hs6st1, Hs6st2, Hscb, Hsd17b10, Hsd17b11, Hsd17b8, Hsd3b7, Hsdl1, Hsdl2, Hsf1, Hsf2,
Hspa14, Hspa2, Hspb6, Hspb8, Hspbap1, Htatsf1, Htr1a, Htr1b, Htr2a, Htr5a, Htra2, Htt, Hus1, Hyal1, Hyal2, Hyal3, Hycc1, Hyls1, Iars1, Iars2, Ibtk, Ica1l, Ice1, Id1, Id3,
Ide, Idnk, Idua, Iffo1, Ifi30, Ifi35, Ifitm10, Ifitm2, Ifnar1, Ifnar2, Ifngr1, Ifngr2, Ifrd1, Ift122, Ift140, Ift22, Ift25, Ift27, Ift43, Ift46, Ift52, Ift54, Ift56, Ift57, Ift74,
Ift80, Ift81, Ift88, Iftap, Igbp1, Igdcc4, Igf1, Igf1r, Igf2, Igf2r, Igfbp4, Igfbp6, Ighmbp2, Igsf1, Igsf11, Igsf21, Igsf9b, Ikbip, Ikbkb, Il11ra1, Il17d, Il17ra, Il18bp, Il1rap, Il33,
Il34, Il3ra, Ildr2, Ilf3, Ilkap, Immp1l, Imp3, Imp4, Impdh1, Impdh2, Incenp, Inf2, Ing1, Ing2, Ing3, Ing4, Ing5, Inip, Inka2, Ino80, Ino80c, Ino80e, Inpp1, Inpp4b, Inpp5a,
Inpp5b, Inpp5d, Inpp5e, Inpp5f, Inpp5j, Inppl1, Insig2, Insr, Insyn1, Ints11, Ints12, Ints13, Ints14, Ints15, Ints2, Ints3, Ints4, Ints5, Ints6, Ints6l, Ints7, Ints8, Ipmk, Ipo13, Ipo4,
Ipo9, Ipp, Ippk, Iqcb1, Iqce, Iqck, Iqgap1, Iqgap2, Iqsec3, Iqub, Irak1bp1, Irak2, Ireb2, Irf1, Irf2, Irf2bp1, Irf2bp2, Irf2bpl, Irf3, Irf9, Irgq, Irs2, Isca2, Islr2, Isoc2a,
Isoc2b, Isy1, Isyna1, Itfg2, Itga3, Itga6, Itga7, Itgbl1, Itpk1, Itpka, Itpkb, Itpkc, Itprid2, Iws1, Jade1, Jade2, Jag2, Jagn1, Jakmip2, Jakmip3, Jam2, Jam3, Jarid2, Jazf1, Jcad,
Jdp2, Jmjd4, Jmjd6, Jmjd8, Jmy, Josd1, Josd2, Jph1, Jph4, Jpt2, Jrk, Jtb, Jun, Junb, Jup, Kank1, Kank2, Kank3, Kansl3, Kat14, Kat2a, Kat6a, Kat6b, Kat8, Katna1,
Katnb1, Katnbl1, Kazn, Kbtbd11, Kbtbd3, Kbtbd4, Kcna4, Kcnab3, Kcnb1, Kcnb2, Kcnc3, Kcnd3, Kcnf1, Kcng4, Kcnh2, Kcnh7, Kcnip1, Kcnip3, Kcnj10, Kcnj11, Kcnj12, Kcnj14, Kcnj16, Kcnj2, Kcnj4,
Kcnj6, Kcnj9, Kcnk2, Kcnk4, Kcnk9, Kcnn1, Kcnn2, Kcnn3, Kcnq5, Kcns2, Kcns3, Kcnt1, Kcnt2, Kcnv1, Kctd1, Kctd10, Kctd13, Kctd15, Kctd17, Kctd2, Kctd20, Kctd21, Kctd4, Kctd6, Kctd7,
Kctd9, Kdelr1, Kdelr2, Kdm1b, Kdm2a, Kdm2b, Kdm3a, Kdm3b, Kdm4a, Kdm4b, Kdm4c, Kdm5a, Kdm8, Kdsr, Keap1, Khdrbs1, Khdrbs2, Khk, Khsrp, Kiaa0319, Kiaa0319l, Kiaa0586, Kiaa0825, Kiaa1107, Kiaa1549,
Kiaa1958, Kif13a, Kif13b, Kif16b, Kif21b, Kif2a, Kif3b, Kifc3, Kin, Kirrel3, Kit, Kitlg, Kiz, Klc4, Klf10, Klf12, Klf13, Klf15, Klf16, Klf3, Klf6, Klf7, Klhdc1, Klhdc8b, Klhl12,
Klhl17, Klhl18, Klhl20, Klhl21, Klhl22, Klhl23, Klhl25, Klhl26, Klhl28, Klhl3, Klhl32, Klhl4, Klhl42, Klk6, Kmt2a, Kmt2e, Kmt5a, Kmt5b, Knop1, Kpna2, Kpna3, Kpna5, Kptn, Krabd3, Kras,
Krcc1, Krr1, Krt222, Krt26, Krtcap2, Ksr1, Ksr2, Kxd1, Kyat1, Kyat3, L3mbtl2, L3mbtl3, Lactb, Lama4, Lamb1, Lamb2, Lamc1, Lamtor1, Lamtor3, Lamtor5, Laptm5, Larp1, Larp1b, Larp6, Larp7,
Lars2, Las1l, Lats1, Lbh, Lcat, Lclat1, Lcorl, Lcp1, Ldaf1, Ldah, Ldb1, Ldb2, Ldhd, Ldlr, Ldlrad4, Ldlrap1, Lef1, Lemd3, Leng8, Leo1, Leprot, Letm1, Letm2, Letmd1, Lfng,
Lgals3bp, Lgals8, Lgi2, Lgi4, Lhfpl2, Lhfpl4, Lhfpl5, Lhfpl6, Lhpp, Lhx2, Lias, Lifr, Lig4, Limd1, Lime1, Limk1, Limk2, Lims1, Lin37, Lin52, Lin54, Lin7a, Lingo2, Lingo3, Lipa,
Litaf, Lix1l, Llgl1, Lman1, Lman2l, Lmcd1, Lmf1, Lmna, Lmnb1, Lmnb2, Lmo1, Lmo2, Lmo4, Lmtk3, Lnx1, LOC100911110, LOC100911902, LOC102547287, LOC102555217, LOC102555377, LOC102556410, LOC103691310, LOC108348302, LOC257650, LOC679894,
Lonp1, Lonrf3, Lpcat1, Lpcat2, Lpcat3, Lpcat4, Lpin1, Lpin2, Lpl, Lratd1, Lrba, Lrch1, Lrch2, Lrch3, Lrfn4, Lrfn5, Lrif1, Lrig1, Lrig2, Lrp12, Lrp3, Lrp4, Lrp6, Lrp8, Lrrc1,
Lrrc10b, Lrrc14, Lrrc24, Lrrc28, Lrrc3b, Lrrc4, Lrrc40, Lrrc41, Lrrc42, Lrrc45, Lrrc47, Lrrc55, Lrrc57, Lrrc61, Lrrc73, Lrrc75a, Lrrc75b, Lrrc8a, Lrrc8b, Lrrc8d, Lrrfip1, Lrrfip2, Lrrk2, Lrrn1, Lrrn2,
Lrrtm1, Lrrtm3, Lrrtm4, Lrsam1, Lrtm2, Lrwd1, Lsg1, Lsm1, Lsm10, Lsm11, Lsm12, Lsm14a, Lsm3, Lsm7, Lsr, Lta4h, Ltbp3, Ltbr, Ltk, Ltn1, Lto1, Ltv1, Lurap1, Lurap1l, Luzp1,
Lxn, Lyar, Lyn, Lypd1, Lypd6, Lypla1, Lypla2, Lyplal1, Lyrm1, Lyrm2, Lyrm4, Lyrm7, Lyrm9, Lyset, Lysmd1, Lysmd2, Lysmd4, Lyz2, Lzic, Lztfl1, Lzts2, M0R701_RAT, M0R921_RAT, M0RAR2_RAT, M0RDR0_RAT,
M0RDV6_RAT, M0RDZ7_RAT, Mab21l1, Macir, Macrod1, Macroh2a1, Macroh2a2, Mad1l1, Mad2l2, Maf, Mafg, Mafk, Magec2l1, Maged2, Magee1, Magi1, Magi3, Magoh, Magohb, Maip1, Mak16, Malsu1, Maml2, Man1a1, Man1c1,
Man2a1, Man2a2, Man2b1, Man2c1, Manea, Maneal, Map1s, Map2k2, Map2k5, Map2k6, Map2k7, Map3k10, Map3k11, Map3k13, Map3k20, Map3k4, Map3k5, Map3k9, Map4k2, Map6, Map7, Mapda, Mapk11, Mapk12, Mapk14,
Mapk1ip1, Mapk1ip1l, Mapk4, Mapkapk2, Mapkapk3, Mapkapk5, Mapkbp1, Mapre1, Marchf1, Marchf3, Marchf8, Marcksl1, Mark1, Mark2, Mark4, Mas1, Masp1, Mast1, Mast3, Matcap1, Matcap2, Matn2, Mau2, Max, Mb21d2,
Mbd1, Mbd2, Mbd3, Mbd5, Mbip, Mblac1, Mblac2, Mbtd1, Mbtps1, Mbtps2, Mcam, Mcat, Mccc1, Mccc2, Mcee, Mcfd2, Mchr1, Mcm3ap, Mcm4, Mcm7, Mcmbp, Mcoln1, Mcph1, Mcrip1, Mcrip2,
Mcts1, Mcu, Mcur1, Mdga2, Mdk, Mdm2, Mdn1, Mdp1, Me1, Me2, Me3, Meaf6, Meak7, Mecr, Med1, Med10, Med11, Med12, Med12l, Med13l, Med14, Med15, Med16, Med17, Med18,
Med19, Med20, Med21, Med23, Med24, Med25, Med27, Med28, Med29, Med30, Med31, Med4, Med6, Med7, Med8, Medag, Mef2d, Megf10, Megf11, Meis2, Meis3, Men1, Mertk, Metap1, Metap2,
Mettl14, Mettl16, Mettl17, Mettl22, Mettl23, Mettl25b, Mettl26, Mettl3, Mettl5, Mex3c, Mfap1a, Mfap3, Mfhas1, Mfsd1, Mfsd11, Mfsd12, Mfsd2a, Mfsd4b, Mfsd6, Mfsd8, Mga, Mgat1, Mgat2, Mgat4a, Mgat4b,
Mgat5b, Mgp, Mgst1, Mia2, Mib2, Micu2, Midn, Mief1, Mief2, Mien1, Mier1, Mier3, Mif4gd, Miga2, Mims1, Mims2, Minar2, Mindy1, Mindy3, Mindy4, Minpp1, Mios, Mipep, Mis12, Miso1,
Mitd1, Mitf, Mix23, Mkks, Mknk1, Mknk2, Mkrn2, Mlec, Mlh1, Mlh3, Mlip, Mllt1, Mllt10, Mllt3, Mlst8, Mlx, Mlycd, Mmaa, Mmachc, Mmgt1, Mmp14, Mmp15, Mmp16, Mmp17, Mmp24,
Mms19, Mnat1, Mob1b, Mob2, Mob3a, Mocs1, Mocs3, Mok, Mon1a, Mon1b, Morc2, Morc3, Morn1, Morn4, Mospd1, Mospd2, Mospd3, Moxd1, Mpdu1, Mpdz, Mphosph10, Mphosph6, Mpi, Mplkip, Mpnd,
Mpp3, Mppe1, Mpped2, Mpst, Mpv17, Mpv17l2, Mpzl1, Mrap2, Mras, Mre11, Mri1, Mrm3, Mrnip, Mroh1, Mrpl10, Mrpl11, Mrpl12, Mrpl14, Mrpl15, Mrpl16, Mrpl19, Mrpl2, Mrpl21, Mrpl22, Mrpl23,
Mrpl24, Mrpl32, Mrpl34, Mrpl35, Mrpl37, Mrpl38, Mrpl39, Mrpl4, Mrpl40, Mrpl42, Mrpl43, Mrpl44, Mrpl45, Mrpl46, Mrpl47, Mrpl49, Mrpl52, Mrpl55, Mrpl57, Mrpl58, Mrpl9, Mrps10, Mrps11, Mrps12, Mrps14,
Mrps15, Mrps16, Mrps17, Mrps18b, Mrps18c, Mrps2, Mrps22, Mrps23, Mrps24, Mrps26, Mrps27, Mrps28, Mrps30, Mrps31, Mrps34, Mrps35, Mrps5, Mrps9, Mrrf, Mrs2, Mrtfa, Mrto4, Msantd2, Msantd3, Msh2
